microRNA set: TMC8
Species: Homo sapiens
Database: miEAA, NPInter mature

microRNAs (2):
hsa-miR-193b-3p, hsa-miR-483-3p
